Gene list: negative regulation of vascular permeability
Species: Homo sapiens
Database: Harmonizome dataset GO Biological Process Annotations 2025
Description: Any process that reduces the extent to which blood vessels can be pervaded by fluid. (Gene Ontology, GO_0043116)
Link: http://amigo.geneontology.org/amigo/term/GO:0043116
Set type: biological process
Association: gene-biological process associations from curated gene annotations
Measurement: association by literature curation

Genes (13):
- AMOT (angiomotin)
- ANGPT1 (angiopoietin 1)
- CEACAM1 (CEA cell adhesion molecule 1)
- CLDN5 (claudin 5)
- DDAH1 (dimethylarginine dimethylaminohydrolase 1)
- FERMT2 (FERM domain containing kindlin 2)
- PDE2A (phosphodiesterase 2A)
- PDE3A (phosphodiesterase 3A)
- PTPRJ (protein tyrosine phosphatase receptor type J)
- RAMP2 (receptor activity modifying protein 2)
- SH3GL2 (SH3 domain containing GRB2 like 2, endophilin A1)
- SLIT2 (slit guidance ligand 2)
- VEGFA (vascular endothelial growth factor A)
